ventral mesothoracic disc primordium
Drosophila melanogaster, FlyBase phenotype annotations (phenotypic class, or the anatomical structure affected)

Any ventral thoracic disc primordium (FBbt:00001657) that is part of some mesothoracic segment (FBbt:00000018).

Identifier: FBbt:00001659
Parent terms: is a ventral thoracic disc primordium; part of embryonic mesothoracic segment

Genes whose perturbation gives this phenotype (1):
- Pc (Polycomb): Pc<3> PMID:15893978
